GO term: cellular response to corticosteroid stimulus
Species: Homo sapiens
Database: Gene Ontology annotations
Description: Any process that results in a change in state or activity of a cell (in terms of movement, secretion, enzyme production, gene expression, etc.) as a result of a corticosteroid hormone stimulus. A corticosteroid is a steroid hormone that is produced in the adrenal cortex. Corticosteroids are involved in a wide range of physiologic systems such as stress response, immune response and regulation of inflammation, carbohydrate metabolism, protein catabolism, blood electrolyte levels, and behavior. They include glucocorticoids and mineralocorticoids.
Identifier: GO:0071384
Parent terms: is a response to corticosteroid; is a cellular response to steroid hormone stimulus
Child terms with annotated genes: cellular response to glucocorticoid stimulus (51); cellular response to mineralocorticoid stimulus (9)
Aspect: biological process
Evidence codes: IDA direct assay

Genes annotated directly (1):
- AKR1C3 (aldo-keto reductase family 1 member C3): involved in, IDA (occurs in zona reticularis of adrenal gland) PMID:19336506

Further genes annotated to more specific terms (58):
AIFM1, ANXA1, AQP1, ASS1, ATP5F1A, AXIN2, BCL2L11, CASP9, CFLAR, EDN1, ERRFI1, FAM107A, FECH, FLT3, FOXO3, GPER1, GSK3A, GSK3B, GSTP1, HCN2, HMGCS2, HNRNPU, ISL1, KLF9, MT-ND3,
NEUROD1, NR3C1, PCK1, PCK2, REST, SCNN1A, SCNN1B, SCNN1D, SCNN1G, SERPINF1, SRD5A1, SSTR2, SSTR4, SSTR5, STC1, TBX2, TFAP4, TGFB1, UBE2L3, UGT1A1, UGT1A10, UGT1A3, UGT1A4, UGT1A5, UGT1A6,
UGT1A7, UGT1A8, UGT1A9, USP8, ZFP36, ZFP36L1, ZFP36L2, ZNF764
